microRNA set: MFI2
Species: Homo sapiens
Database: miEAA, NPInter mature

microRNAs (12):
hsa-miR-145-3p, hsa-miR-326, hsa-miR-330-3p, hsa-miR-331-3p, hsa-miR-338-3p, hsa-miR-4264, hsa-miR-4330, hsa-miR-487b-3p, hsa-miR-509-3p, hsa-miR-5195-3p, hsa-miR-670-5p, hsa-miR-769-3p
